Organism: Homo sapiens
Source: ChEA3 tissue library, heart
Content: genes co-expressed with the factor in samples of this tissue

Co-expressed genes (300):
SKOR2, SP8, HS3ST4, NOVA2, STUM, ZFHX3, ONECUT2, HOXC12, ZIC5, DCD, POU3F3, PNLIP, CELA3A, BMP10, GSG1L, RP11-17E4.1, TYRO3P, AMY2A, CSH2, AC124312.1, CSH1, CIMAP1A, TSPAN7, TMPPE, SOX1,
CPA1, RP11-49K24.9, FEZF2, PNLIPRP2, HIPK1, GULOP, RP11-748H22.1, RP11-574F21.3, TSPYL1, HMGCS2, PSMA6P1, DDX43P1, CLPS, PGAM1P11, CELA2A, BRD7P4, NPAS3, MARS2, CEBPA, RP11-115P21.1, KLF4P1, FOXB2, ZNF75BP, SAMD13, RP11-430C7.2,
CTRB2, CCL24, SEZ6, BANF1P1, PLIN2, FAM120C, RP11-624D20.1, RP11-63K6.1, NOP9, H1-2, ZNF652P1, PPIHP1, IGHV3-33, MTOR, SLC20A2, PLIN4, SLC25A6P3, CLPB, ANKRD30BL, TCP11L2, IGHV1-69-2, SDC4, TSPYL5, AC104651.2, MEX3D,
PRPF8, RP11-160A9.3, URB2, RPL7L1P3, CD163L1, CRKL, CH17-224D4.1, KBTBD4, ZNF460, HNRNPLP2, CCND2, CTD-2140B24.4, RP11-674I16.1, CH17-60O17.5, ETV3, RP5-1041C10.3, RPL7L1P2, RP1-21O18.3, ATP9A, ZNF8-ERVK3-1, AC007919.19, ZZEF1, FOXF2, CDY4P, GTF3C1,
LMTK2, PTTG1P1, IRF8, UBE3B, CIPC, CCR7, VPS18, FBXO21, RP11-629O1.3, TRIM35, GCN1, IGHV1-2, NDUFA3P2, ZNF324, KLF15, STAB1, RP11-89K10.2, PCDHGA2, GNL3L, MYL6BP1, RGS9BP, TGFBRAP1, RP1-168P16.3, KLF11, RP11-177C12.4,
RP11-809N8.6, RP11-8L18.3, AC008264.4, AC003989.4, ATP5MKP1, MARK2P8, XXBAC-BPG246D15.9, PNPO, KLK3, DNAJC16, ZSCAN25, PSMD8P1, KPNA6, GP2, C11orf42, USP9YP28, AMBRA1, CYP1A1, ZFYVE26, CPT1B, GJA6P, DHX30, HTT, WDR37, HRNR,
C22orf15, EXOSC6, DYNC1H1, STAT3, POLRMT, ALKBH5, H2AC20, EIF4A1P8, MS4A5, INTS5, COX10, ZNF805, C20orf144, LPCAT3, NUP214, DCAF1, HACL2, AC007679.4, PLCG2, GPM6A, RP1-229K20.5, AC011330.5, CENPB, TRAPPC10, EIF4EBP2,
PLIN1, ODCP, NUP98, FOCAD, UBA52P8, ZNF236, UBIAD1, PPIP5K1, OR7A19P, SYS1, DNAH1, RBSN, HMGN1P36, BTBD9, CYP2T1P, C1QC, ZXDB, FBXO42, NT5C1A, PRMT1P1, RP11-723O4.6, POMK, RP11-462B18.1, BORCS5, AC005943.2,
STBD1, FBXL14, AKR7A2P1, GATAD2B, NAT10, ACSL1, AQP3, SPTAN1, RASGEF1C, H1-4, IGF1R, WNT1, RP5-1022E24.6, NEIL2, TRAP1, GEMIN5, SYNRG, IPPK, HEATR6, STYXL2, DDX28, BTBD18, RNF103-CHMP3, AGO1, FHIP1B,
KLHL18, RP11-11C20.1, HADHA, STARD7, FCSK, CD4, CD5, FARS2, ZNF543, DCDC2B, AREL1, H2AC21, LARP1, ERLN, CTC-479C5.11, RAD54L2, PGAM5, U51561.1, CTD-2017C7.3, DHX16, MUL1, TRAV19, HIF1AN, TINAG, RP11-345I18.4,
ABHD2, LYSMD1, SNRNP200, PPP1R26P1, LRRC47, ACP4, CDYL, PLPPR4, TECPR2, H2AC15, SNX19, ACSS2, FARP2, ARFGEF2, RP3-522J7.5, URGCP, AMFR, RP11-506H20.2, ELAC2, SP1, SIGLEC1, BCL2L13, INSR, MIEF2, CELA3B,
USP22, SAMD11P1, HUWE1, SLC39A14, DHX8, SOCS7, HMGXB3, RPL29P14, REG1A, RELL1, KARS1P1, AC006539.3, EEFSEC, JAG1, SLC5A7, R3HCC1, FAM197Y7, S1PR2, AC002400.1, ITGAM, RP11-45M22.4, MOCS1, AL513412.1, RP11-567M21.3, ATP11A

Transcription factor: POU3F2 (POU class 3 homeobox 2)
